Gene list: PMC10995981__F3
Species: Homo sapiens
Database: Harmonizome dataset PFOCR Pathway Figure Associations 2024
Description: circRNAs play a pivotal role in the initiation and progression of liver cancer by regulating the Wnt pathway through diverse mechanisms (Pathway Figure Optical Character Recognition, )
Study: PMC10995981
Link: https://pfocr.wikipathways.org/figures/PMC10995981__F3.html
Set type: pathway
Association: protein-pathway associations extracted from figures in published literature
Measurement: association by literature curation

Genes (8):
APC, CTNNB1, DKK3, E2F3, E2F6, PGK1, RTKN2, ZIC1
